# kidney epithelium development

Organism: Homo sapiens
Source: miEAA, miRPathDB GO Biological process mature

microRNAs (31):
- hsa-miR-135b-5p
- hsa-miR-744-5p
- hsa-miR-487b-3p
- hsa-miR-135a-5p
- hsa-miR-203a-3p
- hsa-miR-34a-3p
- hsa-miR-494-3p
- hsa-miR-21-5p
- hsa-miR-125a-5p
- hsa-miR-451a
- hsa-miR-424-5p
- hsa-miR-27a-3p
- hsa-miR-200b-3p
- hsa-miR-200c-3p
- hsa-miR-145-5p
- hsa-miR-199a-5p
- hsa-miR-29b-3p
- hsa-miR-132-3p
- hsa-miR-205-5p
- hsa-miR-146a-5p
- hsa-miR-212-3p
- hsa-miR-199b-5p
- hsa-miR-200a-3p
- hsa-miR-138-5p
- hsa-miR-324-3p
- hsa-miR-18a-5p
- hsa-miR-196b-5p
- hsa-miR-574-3p
- hsa-miR-503-5p
- hsa-miR-206
- hsa-miR-140-5p
